Erythrocytes, NA
Homo sapiens, singleCellBase

Papers: Exploring genetic interaction manifolds constructed from rich single-cell phenotypes
Tissue: NA

Markers, PMID 31395745 (7):
- HGA1
- HGB2
- HBA2 (hemoglobin subunit alpha 2)
- HBG1 (hemoglobin subunit gamma 1)
- GYPA (glycophorin A (MNS blood group))
- HBZ (hemoglobin subunit zeta)
- ERMAP (erythroblast membrane associated protein (Scianna blood group))
